Organism: Schizosaccharomyces pombe
Source: Gene Ontology annotations
Aspect: biological process
Evidence codes: EXP inferred from experiment; IEA electronic annotation

Genes annotated directly (3):
- dis2 (type 1 serine/threonine-protein phosphatase catalytic subunit Dis2): involved in, EXP PMID:24554432; IEA
- gef1 (RhoGEF for Cdc42 (Gef1)): involved in, EXP PMID:24554432
- sds21 (serine/threonine protein phosphatase PP1 catalytic subunit Sds21): involved in, IEA

Further genes annotated to more specific terms (5):
- sog2 (leucine-rich repeat protein Sog2)
- cki3 (serine/threonine protein kinase (CK1 family) Cki3)
- rga4 (Rho-type GTPase-activating protein Rga4)
- shk1 (PAK-like kinase Shk1)
- ral2 (Ras1-Scd pathway protein Ral2)

GO term: regulation of establishment of cell polarity
Any process that modulates the frequency, rate or extent of establishment of cell polarity.
Identifier: GO:2000114
Synonyms: regulation of cell polarization
Parent terms: is a regulation of establishment or maintenance of cell polarity
Regulates: regulates establishment of cell polarity
Child terms with annotated genes: regulation of establishment of bipolar cell polarity (4); regulation of establishment of cell polarity regulating cell shape (3)
